Organism: Homo sapiens
Source: ChEA3 tissue library, urinary
Content: genes co-expressed with the factor in samples of this tissue

Co-expressed genes (300):
CTSA, TCN2, SMPD1, HS1BP3, NAGLU, TST, SLC67A1, GHDC, HSD17B14, CISD3, ABHD14B, ACP5, TPRG1L, PDZK1IP1, NAT8, FOLR1, ECHS1, BTD, RBP5, AGTRAP, NAPSA, HDHD3, AC009014.3, ASB13, ACOT4,
ACY3, AKR7A3, TMEM120A, ACADS, SLC22A11, C1orf115, FCAMR, ENPP7, MSRB1, FAHD1, RENBP, ECHDC3, KHK, ACOT2, TTC38, SPR, SCRN2, PEPD, SMIM24, PCBD1, ISOC2, SLC39A5, PRAP1, DHRS4, TMEM176A,
ACSF2, CALML4, TMEM115, TMEM82, ANPEP, SLC22A6, CXCL14, LAMTOR5, APOE, REEP6, FABP3, CRAT, TMEM86A, AZGP1, GCDH, AKR7A2, DECR2, TCTA, SHMT1, NUCB1, TMT1B, SLC7A9, CYP27A1, CNPPD1, ADM2,
GJB1, QDPR, LIME1, ALAD, ALDH4A1, DUSP23, MSRA, SLC22A13, MFSD12, SDSL, DDC, GPX3, HPN, ASPDH, DAO, TMEM37, RETSAT, TMEM150A, FUT6, ACOX2, CES2, PROZ, LGALS2, SLC7A7, SLC23A1,
MOCS1, DDO, ACY1, SUSD2, SLC28A1, GPD1, DPEP1, SLC25A42, GUCD1, RETREG2, GAMT, SUCLG1, CHST13, RAB5C, CRYL1, HNF1A, SLC13A2, ALPL, GRINA, MACROD1, SLC30A2, RAB11FIP5, SLC22A8, ACSM2B, KCNAB2,
ECH1, GRHPR, DCXR, AMDHD2, HPS1, PKLR, FTL, SUMF2, DNPH1, MAOB, MIOX, FAM151A, PTH1R, TBC1D13, SLC17A1, SLC6A19, AGMAT, GPX4, CLRN3, SLC22A12, ACSS2, ARL2, ACOT7, SLC47A2, PIPOX,
MICU1, TMEM174, ATP6V0D1, APOM, CRYM, NAGS, GLYAT, IMPA2, HOGA1, TM6SF2, CDHR5, IGFBP4, DIO1, SLC5A10, RHBDD2, SLC13A3, C16orf86, NAPA, IPO13, ADGRG5, RSPH14, SAT2, AQP1, WBP2, SLC6A13,
ABCC6, GGT1, SLC25A20, FN3K, HYAL1, COX14, HAAO, NAT8B, FUOM, OCEL1, RIDA, PRODH2, DPM3, USH1C, RGN, DHRS4L2, AZGP1P1, RAMP3, TM4SF5, LHPP, ECI2, SURF1, PCK2, GBA1, NECAB2,
MT1F, PROC, APEH, FOLH1B, CHDH, IL17RB, EEFSEC, HPD, ALDOB, FBP1, ADI1, NEURL2, OGDHL, BBOX1, SNTA1, CDHR2, DHDH, ATP6V1F, ERICH4, TUSC2, SUSD3, BHMT2, SLC22A7, HGD, TRPV4,
FAAH, SLC7A8, CMBL, SLC34A3, CSDC2, SERPINF2, AGXT2, ACBD4, SLC36A2, GSTA1, UBXN6, SLC23A3, CLDN2, SLC66A2, HAO2, PMM1, DNAJC30, SUGCT, LDHD, NDUFS2, CLTRN, ACO1, SLC34A1, SLC16A9, AMN,
DOK4, SLC47A1, GALM, FAM167B, RTKN, ACAA1, CLYBL, TNFSF12, RNF5, PHYH, RILP, SIGIRR, SPHK2, ACOT1, PMVK, SLC45A1, TSPAN1, PBLD, FABP1, ZGPAT, HECTD3, SLC39A4, ARSA, GALK1, ACO2,
LAMP1, ASS1, GBA3, CIDEB, LAMTOR1, DUSP3, GSTK1, XPNPEP2, UPB1, TPP1, SLC5A9, SLC25A10, CCDC106, TKFC, SLC5A2, CDIPT, DHRS12, PNMA6A, GATM, CTSB, MTARC2, MTHFS, SLC3A1, URAHP, TOLLIP

Transcription factor: GLMP (glycosylated lysosomal membrane protein)
